positive regulation of mitotic recombination
Saccharomyces cerevisiae S288C, Gene Ontology annotations

Any process that activates or increases the frequency, rate or extent of DNA recombination during mitosis.

Identifier: GO:0045951
Synonyms: up regulation of mitotic recombination; up-regulation of mitotic recombination; upregulation of mitotic recombination
Parent terms: is a regulation of mitotic recombination; is a positive regulation of DNA recombination
Regulates: positively regulates mitotic recombination
Aspect: biological process
Evidence codes: IMP mutant phenotype

Genes annotated directly (1):
- RAD3 (TFIIH/NER complex ATP-dependent 5'-3' DNA helicase subunit RAD3): involved in, IMP PMID:24189665
